Organism: Homo sapiens
Source: ChEA3, ARCHS4 co-expression library
Content: the 300 genes whose expression follows the factor's most closely across public RNA-seq samples

Co-expressed genes (300):
NR2F1 TPBG ZNF503 CKAP4 TFAP2B IRS1 WLS PXDN CDC42BPB LAMB1 EDNRA NID1 EHD2 PTMS MEX3A BCAR1 CAVIN1 AMOTL2 FZD1 PCGF2 MYOF MYO1C LOXL2 FOXD1 ZNF618
PARVA TIMP2 LAMC1 NLGN2 IER5L FZD2 VIM FKBP10 SERPINH1 CRIM1 NFATC4 TRAM2 LAMB2 ATN1 CALD1 ARHGEF17 SYDE1 EXT1 MEX3D KANK2 CCN1 FSTL1 GLIS2 COL4A2 PCDH18
ZNF579 EPHB2 ADGRA2 TEAD1 KIRREL1 PDGFRB ABL1 AFAP1 SEPTIN11 HDLBP GFRA1 RAI14 FOXA1 CCND1 CD53 ECE1 ZNF703 WIZ SELENON PABPN1 HOXD10 RHBDF1 CD151 RBFOX2 CSNK1E
BGN FOXC2 EFEMP2 CDH11 LAPTM5 SH3BP4 CD248 BCL9L HCLS1 TEAD3 TGFB2 PTPRF LAMA4 ZNF512B RCN1 NOTCH3 RAD23B ADAMTS1 COL5A1 P3H3 FOXL1 PRRC2B ANKRD52 B2M NFIC
HSPG2 ACTN4 DLGAP4 NHERF2 CNOT12 ARHGAP23 GNG12 IRX5 KDELR1 HOXD9 DDR2 ARHGDIB DOCK2 BMP7 SOX12 COL1A1 LCP1 GMFG CMIP MARVELD1 CACNA1H TPM4 SIX1 SMARCA4 TSPAN9
UBE2R2 FOXC1 IKZF1 TEAD2 CELSR2 CUEDC1 SLC2A4RG STC2 ACTN1 ADCY6 EPHB4 LCP2 NFE2L1 SEMA3F PHLDA3 NID2 IGF2BP2 NYNRIN NIBAN2 RAC2 PTPN6 LOXL1 PARVG RPL37A MARCKSL1
OTX1 GIPC1 IGFBP4 GPX8 RAI1 DLC1 EVC TCAF1 LTBP2 ZFHX4 MLLT1 HES1 ZNF664 RCSD1 KHDRBS1 ANTXR1 ARHGAP30 DAG1 COL4A1 CAV1 MXRA8 GPC1 PPDPF RPL41 ANKRD11
DOCK8 PTK2B SH3GL1 HSPB1 TRIM8 INPP5D IGFBP7 ITGB1 WIPF1 CCN2 DVL3 COL4A5 VEGFC HNRNPUL1 CBX1 CACNG4 FRMD4A BMPR2 RASSF5 DCAF7 SPARC SPTSSB MRC2 AUTS2 MXRA7
AKT1 ARHGAP45 LSP1 COL6A1 COL18A1 HEG1 COL13A1 MYO1G FN1 HLA-E PALM2AKAP2 PCOLCE CD37 SYK ARHGAP35 PTPN21 BASP1 ACAP1 B4GALT2 TRIOBP PLXNB2 HOXA11 MMP2 CORO1A NT5DC2
SMTN LZTS2 RPL6 PLOD1 SASH3 PLBD2 GPSM3 ADAMTS7 CTNNA1 AMOTL1 PTPRC FERMT3 COL1A2 GNA11 APP KCNAB2 TREH CDH24 GPR107 CREB3L1 NCOR2 ADAMTS18 LIMD2 TCEAL9 TBX18
ANKRD13B ZNF629 CYTH4 MNS1 MTA1 DAB2IP AP3D1 LYN CCDC88B CDC42EP1 RTN4 ZC3H7B MARCHF4 TLE1 ROBO4 NUCKS1 SKI VASN NDST1 POU3F2 CYTH1 FBXL7 SPN MTCL2 CDH5
PRSS23 MCAM ITGB2 SIX5 EFNB2 SMAD3 COL5A2 FBN1 SULF2 BAG6 RPS6KA1 PCDHGB5 AKT1S1 SCARF2 FRMD6 KRT80 GNB1 RBMS2 LATS2 TCEAL4 PIM2 ARHGAP4 TNPO2 TNRC18 SEMA4D

Transcription factor: NR2F2 (nuclear receptor subfamily 2 group F member 2)
